Organism: Homo sapiens
Source: ChEA3 tissue library, adipose
Content: genes co-expressed with the factor in samples of this tissue

Co-expressed genes (300):
RP4-614O4.11, SMURF2P1, INHCAP, PFN1P3, KCNK4, RPSAP41, RP11-123K3.4, RP11-382B18.5, ANKRD18CP, PDE4DIPP4, ENPP7P4, GLUD1P6, DEFB109B, ALPI, C3orf85, AC092835.2, RP11-343C2.7, UGT2B17, CPLX3, PPP1R2P1, CEACAM20, SPINK7, RP11-23J9.6, RP11-55J15.2, RP11-15B24.3,
RP11-84A14.6, HCG22, AC144568.4, RP11-403I13.4, RP11-404P21.9, FAM25A, MIPEPP3, DUXAP8, HNRNPA1P7, DPPA2P4, GLUD1P2, CTC-295J13.3, CLVS2, CYP4A26P, MRPL35P3, ZNF705A, PFN1P4, GRM5, RP11-403I13.9, RP11-303G3.6, RP11-613H2.1, RFPL1, AC005779.2, ENPP7P3, SLC39A12,
CEP164P1, RP11-672F9.1, CTD-2285G11.1, RP3-465N24.5, GPR79P, SRP54-AS1, RP11-885B4.2, LGALS9DP, OR52H2P, UBE2L2, CTD-2313N18.7, AF001550.9, IFITM4P, KRTAP5-2, DDN, RP11-425L10.1, SIGLEC22P, CALML3, SERTM2, CYP4A27P, CSPG4P5, XX-FW81066F1.2, PFN1P6, YTHDF3, RP11-433C9.3,
PGBD4P3, RP11-586K12.13, RP11-6B6.3, PARP4P3, RP11-77K12.5, ZCCHC12, FAM3D, ANTXRLP1, RAB40AL, RP11-508N22.9, CTD-2666L21.1, MRPL42P4, APOA4, FAM86FP, AC004381.8, SI, RP11-157L3.6, CTD-2547E10.6, CCDC192, RP1-37E16.12, RPS21P4, SPTLC1P1, CTD-2207L17.1, RP11-474N8.9, RP11-741G21.1,
RP11-193F5.4, OR6F1, RP11-392E22.5, AC016582.2, RP11-848G14.2, TRGV1, LINC00674, CTXN2, CATSPERZ, HSFY2, AC000095.12, RP11-697N18.3, RP11-402G3.5, UPK1A, RP11-343C2.9, DASS-23B5.1, AP005242.1, RPS10P14, ACMSD, BRINP3, EEF1DP2, CCDC196, ENPP7P1, CHRM1, FSTL5,
RP11-330M2.4, COX7BP2, MGAM2, RP11-1223D19.1, CA7, DEFB109A, LCT, RP13-210D15.4, ANKRD62P1, RP3-391O22.3, NBPF5P, RP11-402G3.3, CDH9, ACSM4, ATE1OSP, RP11-23J9.7, RP11-1223D19.2, ARSLP1, PPP1R2, LY6D, AC007272.3, RP13-210D15.9, RP11-605P22.1, TMEM238L, RP11-795F19.5,
RPL7P42, ANKFN1, RP5-937E21.8, CCL27, AC007389.1, PTP4A1P6, CD99P1, RP11-157F24.1, RP11-407P15.1, CLCA4, LRRC7, RPL23AP64, UBE2Q2P6, RP11-74C1.2, FAM25BP, DEFB109D, AC009120.3, AGAP13P, RP11-145E5.5, MRPS31P4, HMGN2P38, WASHC2FP, KCNJ4, ZP3RP, TRIM26BP,
GCSHP3, PRSS51, BMS1P7, MS4A15, SCAMP1, RP11-213G2.1, KRT18P12, RP11-454P7.3, HMGN2P27, ZNF705EP, LA16C-60H5.7, TDH, ACSM5P1, SERPINA15P, H3P4, VPS11, RNASE7, NUS1P2, DEFA6, RP11-307N16.6, AC025263.3, GIMD1, OR2A4, ALPP, RNY4P13,
RP11-119J18.1, PTMAP4, RP11-64D22.5, STRIP1, FAM91A3P, CFAP47, RP11-553K23.2, GLYCAM1, PTCHD3P1, RP11-96L14.7, SMIM2, RP11-113C12.4, BMS1P4, CKS1BP7, RPL23AP53, AC007228.8, RPL13P6, DEFB131A, ANOS2P, RP11-401E9.3, TMEM61, BP-2171C21.2, UGT2B7, SPDYE18, CCDC150P1,
RP11-763B22.3, GJA9, TPTE2P5, AC055876.1, CCDC175, CH17-270A2.2, OR8T1P, RP11-496I2.5, RP11-119D9.4, SLC17A6, TRIM31, RP11-262H14.11, RP11-727A23.1, RPL23AP11, TMEM191B, RP11-403F21.4, PYY, RP11-204M4.2, MBL3P, RP4-533D7.3, LDC1P, RP11-815J4.6, RP11-403P17.5, NDP, FAM187B2P,
EVX1, AC073464.7, LYPD8, PPP1R2P4, RP11-369J21.13, RFPL2, BMS1P17, ST3GAL1P1, RP11-686G8.1, PYY2, FAM238A, ZNRF2P2, RP11-248C1.3, LMAN1L, WASHC2EP, RP11-848P1.9, CTNNA2, OR3A3, RPL23AP34, RPL23AP51, RP3-511B24.5, RPL23AP1, PPP1R2P2, RAB3A, RP11-506K19.1,
RP11-505K9.4, KRT18P60, CR848007.2, GLUD1P3, KCNJ10, NR2E3, RSU1P2, RNASE3, RP11-111F5.5, GPR61, KHDRBS2, RP11-58C22.1, SLC25A24P1, ERLEC1P1, RP11-100G15.12, MISFA, RP11-182J1.14, LILRA4, HMGB3P20, RP11-104G3.2, MICE, AP002884.2, PCBP2, RP11-453E17.3, UBXN8

Transcription factor: CDX1 (caudal type homeobox 1)
